Gene list: neuron number variant WBPhenotype:0001312
Species: Caenorhabditis elegans
Database: WormEnrichr library Phenotypes WormBase 2018
Set type: genes associated with a phenotype

Genes (9):
- pop-1 (Protein pop-1)
- cbp-1 (Protein cbp-1)
- unc-86 (Transcription factor unc-86)
- dsh-2 (DiSHevelled related)
- dsh-1 (DiSHevelled related)
- unc-3 (Transcription factor unc-3)
- ceh-10 (Homeobox protein ceh-10)
- cwn-1 (Protein Wnt-1)
- rho-1 (Ras-like GTP-binding protein rhoA)
